microRNA set: double-stranded methylated DNA binding (GO:0010385)
Species: Mus musculus
Database: miEAA, GO Annotations indirect mature

microRNAs (16):
- mmu-miR-669f-3p
- mmu-miR-223-3p
- mmu-miR-9-5p
- mmu-miR-136-5p
- mmu-miR-124-3p
- mmu-miR-132-3p
- mmu-miR-7b-5p
- mmu-miR-541-5p
- mmu-miR-22-3p
- mmu-miR-7578
- mmu-miR-324-3p
- mmu-miR-30e-5p
- mmu-miR-149-5p
- mmu-miR-26a-5p
- mmu-miR-362-5p
- mmu-miR-181a-5p
